Organism: Homo sapiens
Source: Enrichr library DisGeNET
Set type: genes associated with a disease
Resource: https://www.disgenet.org

Genes (378):
SART3, ATL1, ECE1, MIP, EGR1, CRIP1, IL4R, MIR155, XIAP, CXCL13, DENR, GRHL2, TERT, CXCR4, ABCA3, CETN1, H4C1, STN1, PTX3, HSPA4, SLC2A10, PARP9, FOXA2, CD36, ERVK-11,
IL17A, NFE2L2, CD55, DSP, CXCR2, STK3, FBN1, ZNF253, SPARC, IL6ST, ALOX5, STC1, H4C5, TSLP, SERPINE1, CCL7, CCN1, PKD3, RHOA, SLC27A5, KLRC4-KLRK1, ALPI, H4C2, MIR96, FAS,
PARN, F2R, CCL22, AGTR1, THY1, SOD3, PLG, LEF1, MMP3, DAPK2, TERC, CR2, CAV1, AGER, RTEL1, RTEL1-TNFRSF6B, SDC1, CD40, MMP9, H4C15, NLRP3, STAT3, CXCL10, ROS1, RPE65,
GGTLC5P, SFTPC, PTGS2, PTPA, SNAI1, CRLF1, IL18, BMP4, SNAI2, CFLAR, TLR2, CHI3L1, TLR9, PIK3CA, DNM1L, ERVK-12, VEGFD, LOC102725035, CBLIF, GGT2P, H4C6, S100A4, COMP, AGT, GGT1,
CCN4, MAPT-AS1, CCL5, MMRN1, PINK1, FAM13A, VEGFA, CXCL11, PKD1, HS6ST2, MAP1LC3B, CRMP1, ATP11A, H4C16, ELK1, PRKD1, SDF4, ZNF436, PDGFRB, FSD1, SFTPD, TGFA, CRYAB, COL4A5, IGF1R,
DCN, NCOA2, PTGS1, GLI2, UBE2V1, IL13, SFTPB, LOC107987462, ELMOD2, KLRK1, FASLG, UTRN, FBRS, MIR142, IL1RN, MIR145, KRT20, PTCH1, MUC1, LPA, PWAR1, SFTPA1, NR4A3, CDH11, CXCL8,
MMP19, HDAC9, ANK1, SERPINB3, ETS2, PF4, EZH2, TIMP3, CCR2, CKAP4, SFTPA2, FBXO8, CASP3, SLC22A3, ELOVL6, SPP1, CCR7, DPP9, PIK3CB, TLR7, DECR1, IFNG, CD151, MUC5B, H4C14,
TNFRSF1A, HLA-B, PTGFR, H4C4, APOA1, RETNLB, IL6, SPHK1, RPS6KB2, MMP1, PDGFA, CCL21, IL4, DNMT1, TGFBR2, GSK3B, RBM45, WNT1, PEDS1, TIMP4, CCL18, AGTR2, CDR3, MT-CO1, F2RL3,
TGFB1, HIPK2, FHIT, SULF2, MAGT1, PTEN, IGF1, FZD1, H4C3, IFNA1, CXCL12, COL1A1, CUX1, FPR2, NT5E, ERVK-22, GGTLC3, PLN, ARID3A, MT-CO2, FOLR2, L1CAM, PKD2, GNE, HNF1B,
IL33, RREB1, CCND1, HFE, TMBIM6, F2RL1, HIF1A, CCNA2, NFKB1, FCGR3B, FN1, ARHGEF7, SLC52A2, MIR486-1, MSR1, MIR30A, B3GAT3, UVRAG, SPPL2C, ENPP2, TNFRSF1B, CCL2, IL10, CREBBP, FLT1,
IL1B, KREMEN1, PTPRC, NR1I2, MS4A1, MMP13, PDGFB, DKK1, PIK3CD, ATP8B1, CXCL14, ITGA2, MIR154, IAPP, FZD2, ITK, TAGLN, IL11, ING4, MICA, TOLLIP, MIR130A, PEDS1-UBE2V1, FOXO3, CCL17,
TNC, PIK3CG, MIR326, CDKN2A, SOCS1, FBN2, H4C13, HLA-DRB1, LCLAT1, NOX4, BRD4, TNF, PLAU, TP63, ZNF763, SOAT1, SMG1, PDE6G, WNT5A, STK17B, ANXA5, P4HA3, ATF4, DDR1, CXCR3,
ZNF629, CCN2, SMAD2, STX2, CXCR1, GGTLC4P, CD163, MYBPH, IGFBP3, HS6ST1, TLR3, IFNA13, ARG1, MST1, SMN2, MIR130B, GATA6, LGALS3, JAG1, H4C12, PTK2, ITGB8, MMP7, FOXF1, PDE6D,
ASCC1, MRTFA, USP13, HGF, TWIST1, SLC52A1, MECP2, EGFR, CD34, SHH, METAP2, COL18A1, CDKN1A, H4C9, HDAC7, TMOD3, TRBV20OR9-2, COL3A1, TET1, SMN1, CD47, TP53, EDN1, CD46, FOSL2,
LPAR1, IL1A, TMPRSS4, KRT8, LILRB3, H2AC12, H4C11, SLC2A5, IGFBP5, PCNA, SLC12A9, HMOX1, FGF7, CEL, PRC1, TTYH1, HLA-A, VIM, XPR1, FGF2, ZNF569, ANXA1, MIR21, CSRP1, VCAM1,
LTBP1, SDC2, H4C8

Gene list: Idiopathic Pulmonary Fibrosis
